# RO0318036-000

Organism: Homo sapiens
Source: Probes & Drugs

Targets (12):
- PRKACA (protein kinase cAMP-activated catalytic subunit alpha): biochemical pActivity 4.66
- CAMK1G (calcium/calmodulin dependent protein kinase IG): inhibitor; biochemical pActivity 5.95
- PRKCE (protein kinase C epsilon): biochemical pActivity 6.47
- PRKCA (protein kinase C alpha): biochemical pActivity 6.47
- PRKCZ (protein kinase C zeta): biochemical pActivity 6.47
- PRKCQ (protein kinase C theta): inhibitor; biochemical pActivity 5.77
- PRKCH (protein kinase C eta): biochemical pActivity 6.47
- GSK3B (glycogen synthase kinase 3 beta): inhibitor; biochemical pActivity 6.6
- GSK3A (glycogen synthase kinase 3 alpha): inhibitor; biochemical pActivity 6.58
- PRKCG (protein kinase C gamma): biochemical pActivity 6.47
- PRKCD (protein kinase C delta): inhibitor; biochemical pActivity 5.7
- PRKCB (protein kinase C beta): biochemical pActivity 6.47
